microRNA set: mitochondrial nucleoid organization (GO:0090144)
Species: Mus musculus
Database: miEAA, GO Annotations indirect mature

microRNAs (1):
mmu-miR-362-5p
